PMC5312331-oncotarget-07-59556-s003.xlsx-Tumor VS Normal Up 248-Upregulated mRNAs In Ten Samples
Homo sapiens, Enrichr library Rummagene signatures

Study: PMC5312331
Set type: gene sets mined from supplementary tables of open-access papers
Resource: https://rummagene.com/

Labelled up (254):
LY6D RASAL1 CEACAM6 RGS17 SLC39A11 KNOP1 PRR19 AKR7A2 FAM114A1 FIGNL1 EPHA10 TMEM63C PSG9 DNAH14 WDR86 SENP6 H2AC20 ECE2 DAP MSI2 CENPM GALNT1 HNF1A MMP9 C2CD4A
MMP11 DNAJC22 NFATC2IP SRP72 UBE2C ADORA1 ENC1 PCLAF LRATD2 MLEC ARID4B PSG4 PPFIBP1 H4C9 FBXO41 CHRDL2 TNFRSF17 TRIM46 IQCB1 RHOV REL NEK2 FOXA3 TMEM184A HM13
UPF2 VGF KCNK1 CAST ESRP1 SLC6A3 FEN1 SUSD4 H4C2 WNT10A PIMREG PCDH7 SPP1 FBXW11 PYCR3 DDX55 SGPP2 MARVELD3 PPIG DLGAP5 RNF213 RAB25 JPT1 TMEM132A DERL3
CXXC4 BPIFA1 IGLL1 SCNN1B ADAM28 SERINC2 EEA1 COPG1 AKR7A3 RNF183 NUCKS1 TMCO1 SP3 H4C11 SPINK1 SAPCD2 SYNGR3 DNAJC12 KDELR3 CASK H4C6 MESP1 SLC26A5 NOPCHAP1 PACSIN1
CD24 ASPH FICD IGLL5 CBX3 TERF1 MARCKSL1 ESPNL MUC21 NKAPD1 TUBB3 TFR2 CSAD WDR70 CD27 SFN PSG8 PCSK1N ERICH1 HJURP AP1M2 KIF11 LRRC15 SMPDL3B KRTCAP3
CLDN4 PSG6 HSPA1B H4C4 DEK SYT7 GGA1 CDC20 OCIAD2 PTTG3P PSG1 RPL7L1 RAMP1 H4C1 ZG16B MTDH FUT8 TCEANC2 CEACAM7 H4C12 USP16 TCEA3 H4C8 PDCD7 PROM2
LCN2 SRRM2 MCM2 CAPN8 DNMT1 PRDX4 GPRIN1 B4GALNT4 CCL19 SOWAHB FAM241B SRD5A1 LGALS7B ESPN PPFIA1 FOXA1 H4C13 SP9 GINS2 PLPP5 TCEAL8 H4C3 GJB2 H4C16 PTTG2
PSG7 ABCC3 SPINK13 PYCR1 BIK AKR7L ELF3 CLDN3 OVOL1 RHBDL1 EFNA3 GPC2 H4C5 CP NECTIN4 WFDC2 POLR1F HES6 HACD3 FANCA ZNF821 SLC52A2 XKRX LGALS7 CTHRC1
CLIC6 CILP2 CKM CRLF1 APOLD1 PCP4 SPDEF PTTG1 NAXE KLF5 SLC25A13 RASEF RAB26 SEZ6L2 CDKN3 ARHGEF16 SPAG4 PHLDA2 SLC52A1 GOLT1A PTPN12 SUMF2 PSG3 TMEM54 FA2H
BICDL1 EHF CCNO MMP13 NT5E H4C14 KRT8 FKBP11 H4C15 ESRRG COL17A1 PLEK2 MMP12 UBE2T CEACAM1 IFNAR2 NKAP CHD4 TEDC2 CEACAM5 LMAN1 ALK HMGB3 TAF1D COL9A3
PNOC FASTKD4 NAA35 RMI2
